Organism: Mus musculus
Source: miEAA, miRWalk GO mature

microRNAs (8):
mmu-miR-125b-5p, mmu-miR-136-5p, mmu-miR-15a-5p, mmu-miR-181a-5p, mmu-miR-324-3p, mmu-miR-324-5p, mmu-miR-326-3p, mmu-miR-466h-5p

microRNA set: GO0072372 primary cilium
